GO term: mitochondrial [2Fe-2S] assembly complex
Species: Rattus norvegicus
Database: Gene Ontology annotations
Description: A protein complex capable of forming 2Fe-2S clusters in mitochondria. In humans it consists of ISCU, NFS1, LYRM4, NDUFAB1 and FXN.
Identifier: GO:0099128
Synonyms: mitochondrial ISCU complex
Parent terms: is a mitochondrial protein-containing complex; is a L-cysteine desulfurase complex; is a iron-sulfur cluster assembly complex
Aspect: cellular component
Evidence codes: IEA electronic annotation; ISO sequence orthology; ISS sequence or structural similarity

Genes annotated directly (5):
- Fxn (frataxin): part of, ISS; ISO
- Nfs1 (NFS1 cysteine desulfurase): part of, ISS; IEA; ISO
- Lyrm4 (LYR motif containing 4): part of, ISO
- Ndufab1 (NADH:ubiquinone oxidoreductase subunit AB1): part of, ISO
- Iscu (iron-sulfur cluster assembly enzyme): part of, IEA; ISO
